# ZFP92 (ZFP92 zinc finger protein)

Organism: Homo sapiens
Source: ChEA3, Enrichr query co-occurrence library
Content: the 300 genes that most often appear with the factor in gene lists submitted for enrichment analysis

Co-occurring genes (299):
PTP4A3 TINAGL1 MELTF CACNA1A AURKB PCDHB16 BHLHE40 PLPPR3 HOOK2 CHD6 CXCL10 TRPM2 SERPINB8 HECA EGR1 LRIG1 NCOA3 CADPS2 NPPC FZD9 LGALS12 MRTFA PTGS2 HOOK1 CPA4
TENM1 ADH7 PAEP PXDN FOS THBS1 CELSR1 ABCA1 DPYSL2 ADGRG2 CHAC1 MYO5B PRDM1 KCNJ2 DLEC1 C1QTNF1 HHAT CDKN1A CACNA1E TGFA GPX3 RGS9BP VWA5B2 CHEK2 DDX11
ITGB2 LPAR1 GBP4 ANK1 SEMA7A PPM1E USP18 TIMP3 IRF8 CFH COCH FMO4 SYT7 PDPK1 TNC DOC2B PCLO XK EGR2 MRC2 FADS1 SLC7A11 PDK4 INHBA LGALSL
LRCH4 VIPR1 RSAD2 VDR TAC1 LHFPL3 DMKN ADCY1 NTRK2 TNFSF10 PPARG MLF2 PNMA3 CDH19 RPRM RASGRP1 HOOK3 CACNA1H DHX15 RIPOR2 BCHE GBP2 PODXL2 NCAM1 PNCK
DIO2 DDR2 PRNP VSIG2 CYP26B1 DUSP4 SMARCA1 SYNPO RGS18 RUNX1T1 RELN SOAT2 BEND7 SLC27A2 PCBD1 IFIT3 DISP2 L1CAM SLC6A15 ZBTB20 NR4A2 SOX5 GCNT2 POLR2D MME
CDKN2B AREG ADD2 AFF2 CPM NPTX1 GREB1 CD274 FRAS1 GABRA3 LGALS3 GALNT6 DGKG ELF3 FAM167A GATM LCN2 CORO2A FGFR1 CD200R1 CLDN7 CMPK2 NOL3 ADAMTS1 MAP1B
KCND3 OBSCN STC2 CYP1B1 ETV5 MED12L PDGFB HEY1 CA2 TRAF3 CACNA1C DUSP12 BLNK CACNA1B PLXNA2 CHST1 NFATC2 P2RY1 RAP1GAP TMTC1 NFE2L3 TLL1 GRB10 TNXB SLC1A1
CD44 KCNJ3 CPNE1 MAFB LOXL2 CCND2 NUPR1 ARHGEF7 IGFBP3 KHSRP DACH1 HR QPCT DPYSL3 CCN2 EPHA4 KCNMB3 GBP6 RAB3B IL12RB2 RORA SPOCK2 ETV4 AIFM3 PLA2G7
ATF3 IL1B TLCD4 PTPRU MCF2L NHSL2 EPAS1 LTBP3 ABCG1 BAIAP3 EPCAM SGK3 EPHX1 PRKCSH PLPP3 DAB1 SLIT2 FGL2 PRKG2 FOSB HOMER2 RNF150 CDH11 LPL GUCY1A2
ZBTB16 DCX TNFAIP3 ITGA3 TRIB2 ALDH1A1 PACSIN1 SLC4A8 MDGA1 SCN3A KCNB1 TMEM130 PTPRR WNT3 CHRM3 THRB IL7R SMIM29 SCN9A ID1 PRDM16 ZNF467 GPRASP2 ETV1 CACNA2D3
EGR3 CD200 IFIT1 KALRN PRKCB PROX1 NPR1 CGREF1 SDSL TUB DUSP9 SPARC DSP KCNMA1 JUNB PREX2 UNC80 SYT13 PTPRD CASP1 RAB34 APEX1 BCL11B ROBO2 RCAN2
FANCA LRRN2 SPINT1 CD36 SLC4A4 CRMP1 THSD7A IRS2 MPZL2 CSTB MCTP1 GOLGA7B TFCP2L1 KDR S100A9 FOSL2 COL4A2 UNC5D MMP2 GRIA3 PCDH19 C1D RAB37 SAMD12
